3-[(5-phenyl-1,3-oxazol-2-yl)amino]benzonitrile
Homo sapiens, DSigDB

Evidence: PubChem bioassay activity

Targets (1):
- YES1 (YES proto-oncogene 1, Src family tyrosine kinase): Potency 26.0174 uM
